Organism: Candida parapsilosis CDC317
Source: Gene Ontology annotations
Aspect: biological process
Evidence codes: IEA electronic annotation

Genes annotated directly (1):
- CDC24 (Rho family guanine nucleotide exchange factor): acts upstream of or within, IEA

GO term: positive regulation of bipolar cell growth
Any process that activates or increases the frequency, rate or extent of bipolar cell growth, polarized growth from both ends of a cell.
Identifier: GO:0051518
Synonyms: up regulation of bipolar cell growth; up-regulation of bipolar cell growth; upregulation of bipolar cell growth
Parent terms: is a positive regulation of unidimensional cell growth; is a regulation of bipolar cell growth
Regulates: positively regulates bipolar cell growth
